Organism: Mus musculus
Source: Mouse Genome Informatics, Mammalian Phenotype annotations of single-gene genotypes

Genes whose perturbation gives this phenotype (6):
- Crb1 (crumbs family member 1, photoreceptor morphogenesis associated): Crb1<tm1Wij>/Crb1<tm1Wij> PMID:15316081
- Ercc6 (excision repair cross-complementing rodent repair deficiency, complementation group 6): Ercc6<tm1Gvh>/Ercc6<tm1Gvh> PMID:9150142
- Gngt1 (guanine nucleotide binding protein (G protein), gamma transducing activity polypeptide 1): Gngt1<tm1Yf>/Gngt1<tm1Yf> PMID:16102536
- Opn4 (opsin 4 (melanopsin)): Opn4<tm1Skay>/Opn4<tm1Skay> PMID:16364902
- Rho (rhodopsin): Rho<Noerg1>/Rho<Noerg1>; Rho<Noerg1>/Rho<+>; Rho<Tvrm4>/Rho<+> PMID:20207741; 1 more
- Xpc (xeroderma pigmentosum, complementation group C): Xpc<tm1Brd>/Xpc<tm1Brd> PMID:7675084

Further genes annotated to more specific terms (3):
Ercc8 Scd1 Shank3

Phenotype: photosensitivity
alterations in the response to sunlight or UV irradiation, especially sensitivity of the eyes
Identifier: MP:0001999
Synonyms: photosensitivity abnormalities
Parent terms: is a abnormal homeostasis; is a abnormal eye physiology
Child terms with annotated genes: photophobia (4)
